SH3BGRL3 (Homo sapiens): relations recorded in curated interaction databases

SH3BGRL3 interacts with ABHD11 (BioGRID) [PMID 31536960]; ACE2 (BioGRID) [PMID 34709727]; AHCYL1 (BioGRID) [PMID 22939629]; AK2 (BioGRID) [PMID 31536960]; AK4 (BioGRID) [PMID 31536960]; ALDH1A2 (BioGRID) [PMID 33961781]; APP (BioGRID) [PMID 21832049]; BCAR1 (IntAct) [PMID 28007913]; BSG (BioGRID) [PMID 34709727]; CCNF (BioGRID) [PMID 33729478]; CDC42 (BioGRID) [PMID 31478661]; CLEC4E (BioGRID) [PMID 34709727]; CST1 (BioGRID) [PMID 36369321]; CTBP1 (IntAct) [PMID 31041561]; DDIT4L (IntAct/BioGRID) [PMID 32296183]; DGUOK (BioGRID) [PMID 31536960]; ECHS1 (BioGRID) [PMID 31536960]; EGFR (BIND/IntAct/HPRD) [PMID 16729043, 20029029, 31980649]; ERBB2 (BIND/IntAct/HPRD) [PMID 16729043]; ESR2 (BioGRID) [PMID 29509190]; FDXR (BioGRID) [PMID 31536960]; FH (BioGRID) [PMID 31536960]; FOXA1 (BioGRID) [PMID 30572598]; GRPEL1 (BioGRID) [PMID 31536960]; LYPLA1 (BioGRID) [PMID 31536960].
SH3BGRL3 interacts with LYPLAL1 (BioGRID) [PMID 31536960]; MSRB2 (BioGRID) [PMID 31536960]; NUPR1 (BioGRID) [PMID 32780723]; OXCT1 (BioGRID) [PMID 31536960]; PCP4 (BioGRID) [PMID 33961781]; PEBP1 (BioGRID) [PMID 31536960]; PIPSL (BioGRID) [PMID 22939629]; PRNP (IntAct/BioGRID) [PMID 29791485]; PSAP (BioGRID) [PMID 31536960]; RAB27A (BioGRID) [PMID 33961781]; RAF1 (BioGRID) [PMID 36244648]; RIGI (BioGRID) [PMID 32513696]; RYBP (IntAct) [PMID 34316702]; SHC1 (HPRD) [PMID 16729043]; SMARCB1 (IntAct/BioGRID) [PMID 34591612]; STXBP1 (BioGRID) [PMID 31536960]; STXBP3 (BioGRID) [PMID 22939629]; SUCLA2 (BioGRID) [PMID 31536960]; SUCLG1 (BioGRID) [PMID 31536960]; SUCLG2 (BioGRID) [PMID 31536960]; TES (BioGRID) [PMID 28378594]; TRIAP1 (BioGRID) [PMID 31536960]; TRIM67 (BioGRID) [PMID 36215168]; TST (BioGRID) [PMID 31536960]; USP3 (BioGRID) [PMID 22939629].
SH3BGRL3 interacts with ZRANB1 (BioGRID) [PMID 35944360].